Structure: thin descending limb of inner medulla
Species: Mus musculus
Database: Alliance of Genome Resources curated wild-type expression
Identifier: EMAPA:28355
Parent terms: part of loop of Henle, inner medullary portion
Aspect: anatomical structure

Genes expressed here (15):
- Anapc11 (anaphase promoting complex subunit 11): (TS27, RNA in situ)
- Aqp1 (aquaporin 1): (TS28, immunohistochemistry); (TS28, RNA in situ)
- Arnt2 (aryl hydrocarbon receptor nuclear translocator 2): (TS27, RNA in situ)
- Bsnd (barttin CLCNK type accessory beta subunit): (TS28, RNA in situ)
- Esrrg (estrogen-related receptor gamma): (TS27, RNA in situ)
- Foxj2 (forkhead box J2): (TS27, RNA in situ)
- Plau (plasminogen activator, urokinase): (TS28, RNA in situ)
- Prdx5 (peroxiredoxin 5): (TS27, RNA in situ)
- Rnf43 (ring finger protein 43): (TS27, RNA in situ)
- Rorc (RAR-related orphan receptor gamma): (TS27, RNA in situ)
- Scin (scinderin): (TS28, immunohistochemistry) PMID:9819354
- Slc6a18 (solute carrier family 6 (neurotransmitter transporter), member 18): (TS28, RNA in situ)
- Spp1 (secreted phosphoprotein 1): (TS28, RNA in situ)
- Tfap2b (transcription factor AP-2 beta): (TS27, RNA in situ)
- Zfp91 (zinc finger protein 91): (TS27, RNA in situ)
